Transcription factor: RFX8 (regulatory factor X8)
Species: Homo sapiens
Database: ChEA3 tissue library, prostate
Content: genes co-expressed with the factor in samples of this tissue

Co-expressed genes (300):
LYG1, RP11-694I15.7, OXER1, UCN, CLEC4F, PJVK, XXCOS-LUCA11.5, ESPNL, ANKRD53, FTOP1, M1AP, ASPRV1, ABCG5, MATN3, CXCR2P1, ECEL1, OR7E91P, ADGRF3, GJC2, SLC23A3, NLRC4, CIMIP2C, TMEM81, CCR3, NDUFAF4P3,
KCNK2, FAM78B, CCRL2, SLC6A1, HOXD1, FMO3, FAHD2CP, DRC1, TNFAIP6, CDK15, POMC, CRYBA2, AL513523.1, AL513523.2, GCKR, ZPBP2, CCR5, NONOP2, RPSAP18, MAP10, RP11-111H13.1, HOXD4, AC097359.2, FCRLA, HYAL1,
TACR1, AC093162.5, SLAMF1, RP11-724O16.1, VAX2, NRADDP, CATSPERE, HOXD3, KLHDC8A, RP11-488L18.3, ARHGEF33, SNORC, MAP3K19, AC006011.4, DOK1, TMEM198, MRPS18AP1, KRT8P15, GPR55, ICOS, RBM44, RP13-512J5.1, AC006461.2, FASLG, VIT,
PFN4, TMEM169, CD207, SNTG2, CCR1, RP11-348H3.2, ZCWPW2, HMGB1P31, CTD-2248H3.1, DMRTC2, ZMYND10, RPL15P3, UBE2FP1, RP11-565J7.1, AXDND1, PRLH, RP11-365O16.5, AC110299.5, MPZ, RP11-562I5.1, RP11-401N16.2, LCE5A, CPO, RUFY4, TNN,
RPL39P18, SNX25P1, CCR2, COLQ, AC016700.6, AC109829.1, CYS1, CIB4, SPATA31H1, MTND5P25, SIX2, AC017028.1, ZNF501, TPMTP2, MED28P3, HMGB1P3, AC105402.3, RP11-585F1.6, SLC22A14, DNAJC19P5, FBLN7, AC013264.1, AC108463.2, RP11-29H23.6, TMEM89,
CFAP65, MTATP6P26, GPR75-ASB3, ACVR1C, SYN2, CD247, CRACDL, TTC32, OR2L13, INKA1, IL18RAP, MTND4P23, RP11-290P14.2, DUSP5P1, ZAP70, DUTP6, TMEM37, DCLK3, PLB1, CTSK, AC064836.3, GPR45, EMX1, AP000705.8, RPSAP26,
RP13-685P2.7, CATSPERT, PP2D1, MCEE, AC012512.1, IHH, MTND5P27, RP11-690I21.1, AC008074.5, RP11-195C7.3, FAM228A, CTLA4, DPT, CAMKMT, ASS1P2, LYG2, CFH, NECAP1P2, MFSD2B, RP11-479F13.1, C2orf15, DAP3P1, HAPLN2, FCF1P2, RP11-565P22.6,
MTND3P2, OR2W3, WDR64, HSD17B7P1, RPL18AP7, AC094019.4, CACNA1E, PDCL3P6, RP11-426K3.1, RP11-456P18.2, SPINK8, AC125238.3, AC013267.1, COL5A2, PRR13P1, ERFE, AC011742.3, CX3CR1, QPCT, RPL12P44, AC009336.19, CROCC2, NHLH1, EFHB, WDSUB1,
TRIM67, RGS18, RP4-800M22.2, EEF1B2P7, RP4-612B18.3, RPL23AP36, MTCO1P17, ZFAND2B, AC105402.2, ECEL1P2, MIX23P3, CDKL4, FAM177B, PDCD1, RPSAP16, FUCA1P1, CHCHD2P5, CHN1, GRM2, MTND3P17, HNRNPA1P59, MTATP6P16, LIPT1, RP11-395P16.1, AC067940.1,
MTATP6P17, TSNAX-DISC1, SAP18P3, VSX1, GPR62, MYL6BP1, AC097523.1, RDH8, AC121251.1, LY75, MTND5P35, AC092664.1, LGR6, RMDN2, NXPH2, AC073415.2, HTR2B, METAP1D, MTCO2P16, RP11-739N20.3, AGPS-DT, HSD3BP2, MTCO3P43, AC007279.2, MTCO1P21,
SH2D1B, RP11-27M5.1, FKBP1B, AC140076.1, ERICH2, CMTM8, SPMIP3, CDK4P1, AC073410.1, MTND5P28, ZNF502, COX6CP14, AC074117.13, RBM45, ORMDL1, COL6A6, AC009948.7, AC090958.5, ARPC3P2, NRROS, OLFML2B, AC073069.2, RP11-562I5.2, FAM124B, MORN2,
MKRN2OS, AC009060.2, C2orf42, LOXL3, CD200R1, CNRIP1, HMGB1P27, RP11-287D1.3, MTND5P8, RP5-935K16.2, AC092798.2, ST3GAL5, SP140, OR2T8, POLHP1, MTCO2P17, RP11-349N19.2, RP11-175B9.2, MTCO3P17, PHB1P11, SMARCE1P6, ADCY10, MTND5P14, BEST2, AC009303.3
